# RASGEF1C

Organism: Homo sapiens
Source: miEAA, miRTarBase mature

microRNAs (1):
- hsa-miR-335-5p
